Gene list: hsa-miR-4429
Species: Homo sapiens
Database: Harmonizome dataset TargetScan Predicted Nonconserved microRNA Targets
Link: http://www.targetscan.org/cgi-bin/targetscan/vert_70/targetscan.cgi?mirg=hsa-miR-4429
Set type: microRNA
Association: target gene-microRNA associations predicted using nonconserved miRNA seed sequences
Measurement: association by computational motif search

Genes (530):
BNIP3, MTRF1, HHLA2, VEPH1, DSCC1, CREBZF, PSMA5, SHCBP1, GCG, MED7, PCGF1, ASAH2B, FAAP24, FADD, DDX54, SMIM19, PHTF2, ALOX12, MFSD8, DNER, CUTC, C6orf118, GSKIP, MAPDA, NAA15,
PANX1, SIRT4, UPK1B, SARNP, TRIM24, SERF1A, SMNDC1, SERF1B, ETFA, KRTAP4-1, ZNF214, CPED1, BAZ1A, MTRR, ASAH2, DMXL1, RASGRP1, ZMYND11, BHLHE41, MC2R, MLF1, LOC81691, SOAT1, EPPIN, MBIP,
ZCCHC12, POLR1C, VEZT, ARHGAP5, SPATA31D4, SPATA31D3, CARINH, GET4, PPIL6, ALG13, HLA-DOA, SLCO3A1, NFATC3, ZNF677, OGN, RAD51AP1, CDCA3, ZNF705D, TMEM128, FAM89A, ZNF705A, SNRPD3, YWHAH, PDLIM5, PDPR,
LRRC66, MRAP2, RBM7, HADH, FGB, FBXO3, MAGI3, PRAMEF19, NOD2, LOC391003, FRRS1L, PUS7, DYNC2H1, TSLIG1, RFESD, ZNF670, MARK1, GNA13, KIN, TMEM98, NIP7, IFIT2, ZNF813, IL1RAP, PHOSPHO1,
MCOLN2, LEPR, EDEM1, RPGR, PPHLN1, DPY30, DBR1, BLOC1S5, BKGD, TPH1, DRC11, PPM1A, ATP11A, RTP1, INSM2, HOXA5, MRPL22, TXNIP, PLPPR1, SP100, RNF138, CCDC17, GOPC, DIP2C, SYT1,
ZBTB21, BBS5, FMN1, TMEM230, PICALM, MORC3, BNC1, XRCC4, MRPL35, ZNF780A, CYP1A2, TIGAR, SLC46A2, GPRASP1, KLF5, ANGEL1, GPD2, ZWILCH, STK26, FGL1, GJB4, CDIN1, RBP7, LOC100132146, USP25,
LPL, LAMP2, ITGA4, SYTL4, TPM1, QKI, AGBL4, EYA1, OLFM3, OTUD6B, RASSF10, SDHA, NCBP1, LOC100506688, WDR19, ARHGAP28, SLC9A2, KLHL14, FBXO45, TRPC5, EPB41L4B, NAT1, UTY, MPPED2, SEMA3A,
C1QTNF9, TRIM52, GLIPR2, WNT10B, HNRNPF, NIN, CEP120, IDI2, KBTBD3, CLPX, VCF2, TDG, MTMR6, TVP23A, ZNF449, GABRA5, MRPS18B, TMEM217, EMB, SKA1, SERINC3, MSL1, MANBA, UTP14C, ZMYM5,
RDH12, CLK1, PPM1B, SMAD9, CANT1, MUC2, SNX4, JMJD4, EIF2D, CDK5RAP1, SOWAHA, PUSL1, LYSMD4, PRR34, RGS10, STAT4, AEN, ASB5, ZNF22, TLCD5, RBM45, DDX42, IFNW1, CCPG1, TTPA,
TCAIM, MAST4, METAP2, MCMDC2, TASOR2, COX11, DIPK1B, PNN, DNAI7, MT2A, CGA, SYN3, NR2C2, PRSS16, SLC22A12, MAGEB1, ZRANB2, COL24A1, EPCIP, HLTF, ATG2B, C5orf15, EXO1, PROSER2, IL12B,
SUB1, SEPSECS, PEX12, OAZ2, TEX56P, ZNF223, WDR47, EIF3J, ATP2C1, FBXL14, AZIN1, TMEM100, SPRYD4, SMLR1, SPATA18, KMT2E, VXN, BPNT1, ST7, GOLM1, LRATD2, CYTIP, PFKM, CREG1, TMED6,
LTB4R, LAIR1, ADGRV1, ENAH, JAK2, LAPTM4A, STIL, CDCA7, GCM2, IL31RA, MPZL2, VHL, KRI1, TPR, ADH5, XBP1, MYOF, RAD51, TTC14, ZFP90, PPP1R9A, YOD1, CENPN, EOGT, SREK1,
MIB1, VSIG4, BAALC, BNIP5, MTFMT, SNTB1, ZNF267, CEP85, LARS1, ATP5PB, ELOC, SLC16A14, FBXW11, SLC39A8, GLRX, ZNF425, COQ5, SPIN4, MBOAT1, POLR1B, HDAC9, SLC5A3, TAF7, RASGRF1, SYNCRIP,
MAPT, SLC17A6, RNPC3, PABIR3, MRO, HHIPL1, HLA-DPA1, MXD1, UTP6, ZNF367, NR3C2, TRMT10A, SLC10A7, PHB1, KITLG, OAS2, DISC1, GPCPD1, RIMKLB, BCL2L11, DMAC2, CDKL3, C15orf61, SORCS2, RNASET2,
ARL2BP, HOXD1, MTPAP, CBX3, LRIT1, KANK1, CFAP97, IRAK3, CX3CR1, DCK, INA, ABCF1, STRIP2, APTX, SLC2A12, PPP2R3A, IGSF1, NCOR1, RIPPLY3, NDUFS1, FCRL4, TMEM144, RNF141, AIMP1, TFPI,
KCNV1, HASPIN, TNFRSF9, SYNE1, HSD17B13, CCDC149, BTBD1, B4GALT4, PNRC2, CREB3L2, ZNF671, UTP23, RHOBTB1, ZNF33A, RRN3, TPCN2, PXK, DYNC1I2, LINC02874, ELAC1, BHMT, CDV3, YPEL2, SEPTIN2, DTX3L,
STAT3, DAG1, GCNT4, GLUD1, RBMS2, TMEM39A, GRTP1, ZNF343, TOMM34, ARHGAP22, TMEM255A, ST8SIA4, RPS6KC1, TATDN2, ACBD3, TMSB15A, VSIG10, NBPF4, CMTM3, LDHAL6A, ICE1, C12orf76, SDR9C7, PACRG, IL5RA,
RIOK3, TMEM33, WARS1, PPP1R12B, SPINK5, NT5C2, LIX1L, DPPA4, ATP13A3, WDR62, ZNF281, VIPR1, PRTFDC1, KIF14, ELAPOR2, MAP1LC3B2, JAM3, PDIK1L, HECTD2, ZNF107, ASPH, SELL, VPS8, ZNF146, GATA2,
XRCC5, RO60, SRPRA, PLEKHG7, WLS, PARD3, AGGF1, FJX1, PATE3, LAMC1, CLEC12B, ANOS1, SEC22C, PDE6A, BAG5, VIRMA, TNFRSF17, MRTO4, ZNF280B, C1RL, AK2, SLC2A4RG, CISD2, TPM3, MITF,
XAGE3, CD74, RBMXL1, MTNAP1, MAT2A, TMPO, PLS1, ADSS2, ITPRID1, JMY, PDE4DIP, BSPRY, LIFR, PGGHG, GPR174, MEGF9, IRX2, CASP3, NELL2, PCNP, OCEL1, CD274, FLJ44635, NCBP3, TRIM42,
NRP1, CCDC25, SLC15A5, RBM41, FBXW8, MCIDAS, ORC5, DNAJC15, CAMK2D, CDS2, HKDC1, PRKCG, H2AZ2, TOX, GFPT1, CHEK1, DIPK1A, RBM25, ATP9A, ALDH6A1, DCTN5, IPO7, MLIP, NCAPD3, SCLY,
LRPPRC, SMARCA5, TMCO1, NFATC2IP, KICS2
